Gene set: HP_UNUSUAL_ORAL_CAVITY_INFECTION
Species: Homo sapiens
Database: MSigDB 2026.2.Hs, Human Phenotype Ontology
Description: Unusual oral cavity infection. Infection of the oral cavity including the gingiva, periodontium, teeth, tongue, or oral mucosa that occurs in the context of unusual susceptibility to infection. []
Exact source: HP:5210280

Members (113):
AIRE, ALMS1, AP3B1, B4GALT7, C1R, C1S, C4A, CARD9, CARMIL2, CASP10, CAT, CCR1, CD247, CD3D, CD3E, CD3G, CD40LG, CEBPE, CLPB, CLTRN, COL3A1, COPZ1, CORO1A, CTSC, CXCR2,
CXCR4, CYBA, CYBB, CYBC1, DCLRE1C, DOCK2, ELANE, ELOVL4, ERAP1, FAS, FASLG, FERMT1, FOXN1, GFI1, GJB2, GJB6, HLA-B, HLA-DQA1, HLA-DQB1, HYOU1, IFNGR1, IKBKB, IKZF2, IL10, IL12A,
IL12A-AS1, IL17RA, IL17RC, IL23R, IL2RA, IL2RG, IL6, IRF9, ITGB2, ITPR3, JAK3, KLRC4, KNSTRN, KRT6A, LCK, LYST, MALT1, MAN2B2, MBTPS1, MEFV, MVK, NCF1, NCF2, NCF4, NLRP12,
NLRP3, NOD2, OCRL, ORAI1, PIK3CD, PLEKHM1, PLG, PRKDC, RAG1, RAG2, RFX5, RIN2, RNF125, RNU2-2, RORC, SAMD9, SEC61A1, SKOR2, SLC35C1, SLC37A4, SLC6A19, SRP19, STAT1, STAT3, STAT4,
STK4, TCIRG1, TFRC, TICAM1, TLR4, TLR8, TOP2B, TRAC, TRAF3IP2, UBAC2, WDR1, ZAP70, ZNF341
